15691381-Table4
Homo sapiens, Harmonizome dataset GeneSigDB Published Gene Signatures

Study: PMID:15691381
Link: http://genesigdb.org/genesigdb/signaturedetail.jsp?signatureId=15691381-Table4
Set type: PubMedID
Association: gene-PubMedID associations by PubMedID of publication reporting gene signature
Measurement: association by data aggregation

Genes (42):
- ZMYND8 (zinc finger MYND-type containing 8)
- MMP15 (matrix metallopeptidase 15)
- RAB6B (RAB6B, member RAS oncogene family)
- ZNF91 (zinc finger protein 91)
- APOBEC3G (apolipoprotein B mRNA editing enzyme catalytic subunit 3G)
- MARCHF6 (membrane associated ring-CH-type finger 6)
- GNG7 (G protein subunit gamma 7)
- RBM10 (RNA binding motif protein 10)
- ING3 (inhibitor of growth family member 3)
- GGCX (gamma-glutamyl carboxylase)
- SIN3B (SIN3 transcription regulator family member B)
- SMAD5 (SMAD family member 5)
- PCGF3 (polycomb group ring finger 3)
- HBB (hemoglobin subunit beta)
- PIP4K2B (phosphatidylinositol-5-phosphate 4-kinase type 2 beta)
- DPP4 (dipeptidyl peptidase 4)
- EFNB3 (ephrin B3)
- HBA1 (hemoglobin subunit alpha 1)
- CRELD1 (CRELD disulfide isomerase 1)
- UGCG (UDP-glucose ceramide glucosyltransferase)
- KIF23 (kinesin family member 23)
- CREB1 (cAMP responsive element binding protein 1)
- XPC (XPC complex subunit, DNA damage recognition and repair factor)
- CBLB (Cbl proto-oncogene B)
- ABCA2 (ATP binding cassette subfamily A member 2)
- SMC2 (structural maintenance of chromosomes 2)
- HGF (hepatocyte growth factor)
- PTGIS (prostaglandin I2 synthase)
- PIK3R1 (phosphoinositide-3-kinase regulatory subunit 1)
- FGF9 (fibroblast growth factor 9)
- ARPC4 (actin related protein 2/3 complex subunit 4)
- LDHB (lactate dehydrogenase B)
- CKB (creatine kinase B)
- APLP1 (amyloid beta precursor like protein 1)
- PARP2 (poly(ADP-ribose) polymerase 2)
- VAMP2 (vesicle associated membrane protein 2)
- TSC1 (TSC complex subunit 1)
- EXTL2 (exostosin like glycosyltransferase 2)
- OXSR1 (oxidative stress responsive kinase 1)
- KRIT1 (KRIT1 ankyrin repeat containing)
- RSRP1 (arginine and serine rich protein 1)
- NREP (neuronal regeneration related protein)
